Organism: Homo sapiens
Source: Harmonizome dataset DISEASES Text-mining Gene-Disease Association Evidence Scores
Set type: disease
Association: gene-disease associations from automated text-mining of biomedical literature
Measurement: association by text-mining

Genes (21):
SLC25A19, FRS2, ANKRD11, SERPINB3, PDYN, CDX2, SRY, TIMP2, CCK, KRT20, KRT7, TIMP1, CDKN2A, TP53, KRAS, GAST, B2M, HRAS, MMP2, MMP9, EGFR

Set: nasal cavity cancer
A respiratory system cancer that is located_in the nasal cavity. (Human Disease Ontology, DOID_10811)
